Organism: Saccharomyces cerevisiae
Source: YeastCyc, ConsensusPathDB

Genes (4):
ADE4, ADE57, ADE6, ADE8

Pathway: 5-aminoimidazole ribonucleotide biosynthesis I
